Organism: Candida tropicalis MYA-3404
Source: Gene Ontology annotations
Aspect: biological process
Evidence codes: IEA electronic annotation

Genes annotated directly: acts upstream of or within, IEA (20):
CDC10, CDC11, CDC53, CPH1, CTA4, CTRG_03210, CTRG_04279, CYR1, ECM22, HAL9, SOH1, TEA1, UTR2, WOR2, ZCF13, ZCF14, ZCF17, ZCF27, ZCF3, ZCF30

Further genes annotated to more specific terms (30):
AFT2 AHR1 APM4 ASC1 CDC14 CTRG_00706 CTRG_02640 CTRG_03855 CTRG_06117 DFI1 EFH1 GAL10 GPA2 GRR1 HSL1 MIR1 MSS4 OLE1 PFY1 PUT1 PUT2 PUT3 RAP1 RIM8 SAC1
SLK19 STE11 STT4 USO5 YVC1

GO term: growth of unicellular organism as a thread of attached cells
A filamentous growth process in which cells remain attached after division and form thread-like filaments that may penetrate into a solid growth medium such as an agar plate, exhibited by unicellular fungi under certain growth conditions.
Identifier: GO:0070783
Parent terms: is a filamentous growth of a population of unicellular organisms
Child terms with annotated genes: pseudohyphal growth (8); invasive filamentous growth (25)
